Disease: nuclear type mitochondrial complex I deficiency 14
Species: Mus musculus
Database: Alliance of Genome Resources disease annotations
Description: A nuclear type mitochondrial complex I deficiency that has material basis in homozygous or compound heterozygous mutation in the NDUFA11 gene on chromosome 19p13.3.
Identifier: DOID:0112094
Synonyms: MC1DN14; NDUFA11-RELATED CONDITION
Parent terms: is a autosomal recessive disease; is a nuclear type mitochondrial complex I deficiency
Evidence codes: IEA electronic annotation

Associated genes (1):
- Ndufa11 (NADH:ubiquinone oxidoreductase subunit A11): implicated via orthology, IEA based on NDUFA11 (Hsa)
